Structure: salivary gland body primordium
Species: Drosophila melanogaster
Database: Alliance of Genome Resources curated wild-type expression
Description: Primordium that will form the secretory body of the embryonic/larval salivary gland. This primordium is first apparent as two epidermal placodes on the medial surface of the labial buds during stage 11. These placodes invaginate during embryonic stage 11 to form simple tubes on each side of the embryo that are positioned approximately along the dorso-ventral axis. Once internalized, the primordia migrate posteriorly during embryonic stage 12. They fuse to the developing salivary gland common duct by stage 13 and shortly after begin to show signs of secretory activity.
Identifier: FBbt:00005512
Synonyms: P1 SalG
Parent terms: is a developing embryonic structure; is a primordium; is a ventral ectoderm derivative; part of extended germ band embryo; part of dorsal closure embryo; part of presumptive embryonic salivary gland

Genes expressed here (337):
- 18w: (embryonic stage 10, in situ reporter) PMID:28305845; (embryonic stage 12, in situ reporter) PMID:28305845; 10 more
- Aatf: (embryonic stage 12, RNA in situ); (embryonic stage 11, RNA in situ)
- Acadvl: (embryonic stage 12, RNA in situ); (embryonic stage 11, RNA in situ)
- Alg2: (embryonic stage 12, RNA in situ); (embryonic stage 11, RNA in situ)
- alpha-PheRS (Phenylalanyl-tRNA synthetase, alpha-subunit): (embryonic stage 12, RNA in situ); (embryonic stage 11, RNA in situ)
- alphaCOP: (embryonic stage 12, RNA in situ); (embryonic stage 11, RNA in situ)
- Ank: (embryonic stage 14, immunohistochemistry) PMID:10844021
- anox: (embryonic stage 12, RNA in situ); (embryonic stage 11, RNA in situ)
- AnxB11: (embryonic stage 12, RNA in situ); (embryonic stage 11, RNA in situ)
- ArfGAP3: (embryonic stage 12, RNA in situ); (embryonic stage 11, RNA in situ)
- ArgRS: (embryonic stage 11, RNA in situ); (embryonic stage 12, RNA in situ)
- Art3: (embryonic stage 11, RNA in situ); (embryonic stage 12, RNA in situ)
- Atg1: (embryonic stage 12, RNA in situ); (embryonic stage 11, RNA in situ)
- atl: (embryonic stage 11, RNA in situ); (embryonic stage 12, RNA in situ)
- atos: (embryonic stage 12, RNA in situ); (embryonic stage 11, RNA in situ)
- aux: (embryonic stage 11, RNA in situ); (embryonic stage 12, RNA in situ)
- bai: (embryonic stage 11, RNA in situ); (embryonic stage 12, RNA in situ)
- beta-Man: (embryonic stage 12, RNA in situ); (embryonic stage 11, RNA in situ)
- BicD: (embryonic stage 12, RNA in situ); (embryonic stage 11, RNA in situ)
- bnl: (embryonic stage 12, RNA in situ); (embryonic stage 11, RNA in situ)
- bou (boudin): (embryonic stage 10, RNA in situ); (embryonic stage 12, RNA in situ); 2 more
- bowl: (embryonic stage 11, RNA in situ); (embryonic stage 12, RNA in situ)
- brk (brinker): (embryonic stage 11, RNA in situ); (embryonic stage 10, RNA in situ); 2 more
- BthD: (embryonic stage 14, immunohistochemistry) PMID:14612395; (embryonic stage 15, immunohistochemistry) PMID:14612395; 1 more
- Btk: (embryonic stage 12, RNA in situ); (embryonic stage 11, RNA in situ)
- btsz (bitesize): (embryonic stage 11, RNA in situ); (embryonic stage 9, RNA in situ); 2 more
- bys: (embryonic stage 11, RNA in situ); (embryonic stage 12, RNA in situ)
- Catsup: (embryonic stage 12, RNA in situ); (embryonic stage 11, RNA in situ)
- CCT3: (embryonic stage 11, RNA in situ); (embryonic stage 12, RNA in situ)
- Cdc6: (embryonic stage 11, RNA in situ); (embryonic stage 12, RNA in situ)
- CG10286: (embryonic stage 12, RNA in situ); (embryonic stage 11, RNA in situ)
- CG10341: (embryonic stage 12, RNA in situ); (embryonic stage 11, RNA in situ)
- CG10903: (embryonic stage 12, RNA in situ); (embryonic stage 11, RNA in situ)
- CG11076: (embryonic stage 11, RNA in situ); (embryonic stage 12, RNA in situ)
- CG11089: (embryonic stage 11, RNA in situ); (embryonic stage 12, RNA in situ)
- CG11123: (embryonic stage 12, RNA in situ); (embryonic stage 11, RNA in situ)
- CG11417: (embryonic stage 11, RNA in situ); (embryonic stage 12, RNA in situ)
- CG11444: (embryonic stage 12, RNA in situ); (embryonic stage 11, RNA in situ)
- CG11583: (embryonic stage 11, RNA in situ); (embryonic stage 12, RNA in situ)
- CG11857: (embryonic stage 12, RNA in situ); (embryonic stage 11, RNA in situ)
- CG12075: (embryonic stage 11, RNA in situ); (embryonic stage 12, RNA in situ)
- CG12288 (uncharacterized protein): (embryonic stage 11, RNA in situ); (embryonic stage 12, RNA in situ)
- CG1236: (embryonic stage 11, RNA in situ); (embryonic stage 12, RNA in situ)
- CG1273 (uncharacterized protein): (embryonic stage 11, RNA in situ); (embryonic stage 12, RNA in situ)
- CG12909: (embryonic stage 12, RNA in situ); (embryonic stage 11, RNA in situ)
- CG13005: (embryonic stage 12, RNA in situ); (embryonic stage 11, RNA in situ)
- CG13082: (embryonic stage 12, RNA in situ); (embryonic stage 11, RNA in situ)
- CG13159: (embryonic stage 12, RNA in situ); (embryonic stage 11, RNA in situ)
- CG13185: (embryonic stage 12, RNA in situ); (embryonic stage 11, RNA in situ)
- CG1371: (embryonic stage 11, RNA in situ); (embryonic stage 12, RNA in situ)
- CG13887: (embryonic stage 11, RNA in situ); (embryonic stage 12, RNA in situ)
- CG1463: (embryonic stage 11, RNA in situ); (embryonic stage 12, RNA in situ)
- CG14636: (embryonic stage 11, RNA in situ); (embryonic stage 12, RNA in situ)
- CG14756: (embryonic stage 15, RNA in situ) PMID:21041443; (embryonic stage 13, RNA in situ) PMID:21041443; 3 more
- CG14830: (embryonic stage 11, RNA in situ); (embryonic stage 12, RNA in situ)
- CG1486: (embryonic stage 11, RNA in situ); (embryonic stage 12, RNA in situ)
- CG1542: (embryonic stage 12, RNA in situ); (embryonic stage 11, RNA in situ)
- CG15628 (uncharacterized protein): (embryonic stage 12, RNA in situ); (embryonic stage 11, RNA in situ)
- CG15743: (embryonic stage 11, RNA in situ); (embryonic stage 12, RNA in situ)
- CG15814 (uncharacterized protein): (embryonic stage 11, RNA in situ); (embryonic stage 12, RNA in situ)
- CG1598: (embryonic stage 12, RNA in situ); (embryonic stage 11, RNA in situ)
- CG17271: (embryonic stage 12, RNA in situ); (embryonic stage 11, RNA in situ)
- CG1785: (embryonic stage 11, RNA in situ); (embryonic stage 12, RNA in situ)
- CG18273: (embryonic stage 11, RNA in situ); (embryonic stage 12, RNA in situ)
- CG18507: (embryonic stage 11, RNA in situ); (embryonic stage 12, RNA in situ)
- CG2641: (embryonic stage 11, RNA in situ); (embryonic stage 12, RNA in situ)
- CG2812: (embryonic stage 12, RNA in situ); (embryonic stage 11, RNA in situ)
- CG30291: (embryonic stage 12, RNA in situ); (embryonic stage 11, RNA in situ)
- CG30349: (embryonic stage 12, RNA in situ); (embryonic stage 11, RNA in situ)
- CG30394: (embryonic stage 11, RNA in situ); (embryonic stage 12, RNA in situ)
- CG30491: (embryonic stage 11, RNA in situ); (embryonic stage 12, RNA in situ)
- CG31145: (embryonic stage 11, RNA in situ); (embryonic stage 12, RNA in situ)
- CG31381: (embryonic stage 12, RNA in situ); (embryonic stage 11, RNA in situ)
- CG31808: (embryonic stage 12, RNA in situ); (embryonic stage 11, RNA in situ)
- CG31809: (embryonic stage 11, RNA in situ); (embryonic stage 12, RNA in situ)
- CG31810: (embryonic stage 11, RNA in situ); (embryonic stage 12, RNA in situ)
- CG32066: (embryonic stage 11, RNA in situ); (embryonic stage 12, RNA in situ)
- CG32137: (embryonic stage 11, RNA in situ); (embryonic stage 12, RNA in situ)
- CG3224: (embryonic stage 11, RNA in situ); (embryonic stage 12, RNA in situ)
- CG32269: (embryonic stage 11, RNA in situ); (embryonic stage 11, RNA in situ) PMID:21698206; 5 more
- CG32270: (embryonic stage 12, RNA in situ); (embryonic stage 11, RNA in situ)
- CG32276: (embryonic stage 12, RNA in situ); (embryonic stage 11, RNA in situ)
- CG32278: (embryonic stage 11, RNA in situ); (embryonic stage 12, RNA in situ)
- CG32344: (embryonic stage 12, RNA in situ); (embryonic stage 11, RNA in situ)
- CG42268: (embryonic stage 12, RNA in situ); (embryonic stage 11, RNA in situ)
- CG4281: (embryonic stage 12, RNA in situ); (embryonic stage 11, RNA in situ)
- CG4293: (embryonic stage 12, RNA in situ); (embryonic stage 11, RNA in situ)
- CG4364: (embryonic stage 11, RNA in situ); (embryonic stage 12, RNA in situ)
- CG46280: (embryonic stage 12, RNA in situ); (embryonic stage 11, RNA in situ)
- CG46385: (embryonic stage 11, RNA in situ) PMID:21698206; (embryonic stage 11, RNA in situ); 5 more
- CG5021: (embryonic stage 15, RNA in situ) PMID:21041443; (embryonic stage 12, RNA in situ); 5 more
- CG5033: (embryonic stage 11, RNA in situ); (embryonic stage 12, RNA in situ)
- CG5114: (embryonic stage 12, RNA in situ); (embryonic stage 11, RNA in situ)
- CG5493: (embryonic stage 11, RNA in situ); (embryonic stage 12, RNA in situ)
- CG5645: (embryonic stage 11, RNA in situ); (embryonic stage 12, RNA in situ)
- CG5885: (embryonic stage 11, RNA in situ); (embryonic stage 12, RNA in situ)
- CG6695: (embryonic stage 12, RNA in situ); (embryonic stage 11, RNA in situ)
- CG6937 (uncharacterized protein): (embryonic stage 12, RNA in situ); (embryonic stage 11, RNA in situ)
- CG7006: (embryonic stage 12, RNA in situ); (embryonic stage 11, RNA in situ)
- CG7702: (embryonic stage 12, RNA in situ); (embryonic stage 11, RNA in situ)
- CG7872: (embryonic stage 12, RNA in situ); (embryonic stage 11, RNA in situ)
- CG8010: (embryonic stage 12, RNA in situ); (embryonic stage 11, RNA in situ)
- CG8230: (embryonic stage 10, RNA in situ); (embryonic stage 12, RNA in situ); 2 more
- CG8320: (embryonic stage 11, RNA in situ); (embryonic stage 12, RNA in situ)
- CG8545: (embryonic stage 12, RNA in situ); (embryonic stage 11, RNA in situ)
- CG8708: (embryonic stage 12, RNA in situ); (embryonic stage 11, RNA in situ)
- CG9175: (embryonic stage 11, RNA in situ); (embryonic stage 12, RNA in situ)
- CG9300: (embryonic stage 12, RNA in situ); (embryonic stage 11, RNA in situ)
- CG9302: (embryonic stage 12, RNA in situ); (embryonic stage 11, RNA in situ)
- CG9590: (embryonic stage 11, RNA in situ); (embryonic stage 12, RNA in situ)
- CG9628: (embryonic stage 11, RNA in situ); (embryonic stage 12, RNA in situ)
- CG9799 (uncharacterized protein): (embryonic stage 12, RNA in situ); (embryonic stage 11, RNA in situ)
- CHES-1-like: (embryonic stage 12, RNA in situ); (embryonic stage 11, RNA in situ)
- CHOp24: (embryonic stage 12, RNA in situ); (embryonic stage 11, RNA in situ)
- Cog1: (embryonic stage 14, RNA in situ) PMID:21041443; (embryonic stage 12, RNA in situ); 5 more
- Cog2: (embryonic stage 12, RNA in situ); (embryonic stage 11, RNA in situ)
- Cog4: (embryonic stage 11, RNA in situ); (embryonic stage 12, RNA in situ)
- Cog6: (embryonic stage 12, RNA in situ); (embryonic stage 11, RNA in situ)
- Cont: (embryonic stage 12, RNA in situ); (embryonic stage 11, RNA in situ)
- Cpr: (embryonic stage 12, RNA in situ); (embryonic stage 11, RNA in situ)
- crb: (embryonic stage 11, immunohistochemistry) PMID:18177979
- CrebA: (embryonic stage 11, immunohistochemistry) PMID:10704884; (embryonic stage 11, immunohistochemistry) PMID:21041443; 10 more
- Csl4: (embryonic stage 12, RNA in situ); (embryonic stage 11, RNA in situ)
- Cth: (embryonic stage 11, RNA in situ); (embryonic stage 9, RNA in situ); 2 more
- Ctu1: (embryonic stage 12, RNA in situ); (embryonic stage 11, RNA in situ)
- Cyt-b5: (embryonic stage 11, RNA in situ); (embryonic stage 12, RNA in situ)
- deltaCOP: (embryonic stage 11, RNA in situ); (embryonic stage 12, RNA in situ)
- Der-1: (embryonic stage 12, RNA in situ); (embryonic stage 11, RNA in situ)
- Dg: (embryonic stage 13, immunohistochemistry) PMID:17215867; (embryonic stage 15, immunohistochemistry) PMID:17215867; 2 more
- Dp1: (embryonic stage 12, RNA in situ); (embryonic stage 11, RNA in situ)
- Dr: (embryonic stage 11, RNA in situ) PMID:8887329; (embryonic stage 11, RNA in situ); 1 more
- eca (eclair): (embryonic stage 12, RNA in situ); (embryonic stage 11, RNA in situ)
- eEF1delta: (embryonic stage 11, RNA in situ); (embryonic stage 12, RNA in situ)
- egl: (embryonic stage 12, RNA in situ); (embryonic stage 11, RNA in situ)
- eIF2Bdelta: (embryonic stage 11, RNA in situ); (embryonic stage 12, RNA in situ)
- eIF3j: (embryonic stage 11, RNA in situ); (embryonic stage 12, RNA in situ)
- Elp1: (embryonic stage 12, RNA in situ); (embryonic stage 11, RNA in situ)
- Elp3: (embryonic stage 11, RNA in situ); (embryonic stage 12, RNA in situ)
- epsilonCOP: (embryonic stage 11, RNA in situ); (embryonic stage 12, RNA in situ)
- eRF3: (embryonic stage 11, RNA in situ); (embryonic stage 12, RNA in situ)
- ergic53 (ergic53): (embryonic stage 10, RNA in situ); (embryonic stage 12, RNA in situ); 2 more
- Evi5: (embryonic stage 12, RNA in situ); (embryonic stage 11, RNA in situ)
- eyg: (embryonic stage 12, transcript expression) PMID:9811867; (dorsal closure stage, transcript expression) PMID:9811867; 10 more
- Fas1: (embryonic stage, immunohistochemistry) PMID:1638985
- fkh: (embryonic stage 13, in situ reporter) PMID:1969795; (embryonic stage 13, in situ reporter) PMID:10625560; 14 more
- fok: (embryonic stage 11, RNA in situ); (embryonic stage 12, RNA in situ)
- FucT6: (embryonic stage 11, RNA in situ); (embryonic stage 12, RNA in situ)
- fwe: (embryonic stage 11, RNA in situ); (embryonic stage 12, RNA in situ)
- fzr: (embryonic stage 11, RNA in situ) PMID:9288747; (embryonic stage, immunohistochemistry) PMID:12194827
- Gale: (embryonic stage 12, RNA in situ); (embryonic stage 11, RNA in situ)
- garz: (embryonic stage 11, RNA in situ); (embryonic stage 12, RNA in situ)
- Gbs-70E: (embryonic stage 11, RNA in situ); (embryonic stage 12, RNA in situ)
- Gfat2: (embryonic stage 12, RNA in situ); (embryonic stage 11, RNA in situ)
- GLaz (Glial Lazarillo): (embryonic stage, RNA in situ) PMID:10949044
- GlcAT-P: (embryonic stage 12, RNA in situ); (embryonic stage 11, RNA in situ)
- Glut4EF: (embryonic stage 12, RNA in situ); (embryonic stage 11, RNA in situ)
- Gmppa: (embryonic stage 11, RNA in situ); (embryonic stage 12, RNA in situ)
- Gmppb: (embryonic stage 11, RNA in situ); (embryonic stage 12, RNA in situ)
- Gnpnat: (embryonic stage 11, RNA in situ) PMID:21041443; (embryonic stage 11, RNA in situ); 5 more
- Grp170: (embryonic stage 11, RNA in situ); (embryonic stage 12, RNA in situ)
- Hayan: (embryonic stage 11, RNA in situ); (embryonic stage 12, RNA in situ)
- Hex-A: (embryonic stage 12, RNA in situ); (embryonic stage 11, RNA in situ)
- hkb: (embryonic stage 12, RNA in situ); (embryonic stage 10, RNA in situ); 2 more
- Hmu: (embryonic stage 13, RNA in situ) PMID:21698206; (embryonic stage 11, RNA in situ); 5 more
- Hr78: (embryonic stage 11, RNA in situ); (embryonic stage 12, RNA in situ)
- Hsp60A: (embryonic stage 11, RNA in situ); (embryonic stage 12, RNA in situ)
- IleRS (Isoleucyl-tRNA synthetase): (embryonic stage 12, RNA in situ); (embryonic stage 11, RNA in situ)
- jbug: (embryonic stage 11, RNA in situ); (embryonic stage 12, RNA in situ)
- KdelR: (embryonic stage 12, RNA in situ); (embryonic stage 11, RNA in situ)
- kraken: (embryonic stage 12, RNA in situ); (embryonic stage 11, RNA in situ)
- l(1)G0004: (embryonic stage 11, RNA in situ); (embryonic stage 12, RNA in situ)
- l(1)G0320 (lethal (1) G0320): (embryonic stage 12, RNA in situ); (embryonic stage 11, RNA in situ)
- l(2)k01209 (lethal (2) k01209): (embryonic stage 12, RNA in situ); (embryonic stage 11, RNA in situ)
- larp: (embryonic stage 11, RNA in situ); (embryonic stage 12, RNA in situ)
- lqfR: (embryonic stage 11, RNA in situ); (embryonic stage 12, RNA in situ)
- Manf (Mesencephalic astrocyte-derived neurotrophic factor): (embryonic stage 11, RNA in situ); (embryonic stage 12, RNA in situ)
- Max: (embryonic stage 12, RNA in situ); (embryonic stage 11, RNA in situ)
- mdu: (embryonic stage 11, RNA in situ); (embryonic stage 12, RNA in situ)
- MESR3: (embryonic stage 12, RNA in situ); (embryonic stage 11, RNA in situ)
- mew: (embryonic stage 11, RNA in situ); (embryonic stage 12, RNA in situ)
- mey: (embryonic stage 11, RNA in situ); (embryonic stage 12, RNA in situ)
- MFS14 (Major Facilitator Superfamily Transporter 14): (embryonic stage 11, RNA in situ); (embryonic stage 12, RNA in situ)
- MFS15: (embryonic stage 12, RNA in situ); (embryonic stage 11, RNA in situ)
- mnd: (embryonic stage 12, RNA in situ); (embryonic stage 11, RNA in situ)
- Mnt: (embryonic stage 12, RNA in situ); (embryonic stage 11, RNA in situ)
- mod: (embryonic stage 10, RNA in situ) PMID:12834864; (embryonic stage 11, RNA in situ) PMID:12834864
- mthl5: (embryonic stage 11, RNA in situ); (embryonic stage 12, RNA in situ)
- Myc: (embryonic stage 12, RNA in situ); (embryonic stage 9, RNA in situ); 2 more
- Myo31DF: (embryonic stage 11, RNA in situ); (embryonic stage 12, RNA in situ)
- Nacalpha: (embryonic stage 11, RNA in situ); (embryonic stage 12, RNA in situ)
- nclb: (embryonic stage 12, RNA in situ); (embryonic stage 11, RNA in situ)
- ncm: (embryonic stage 11, RNA in situ); (embryonic stage 12, RNA in situ)
- nebu: (embryonic stage 11, RNA in situ); (embryonic stage 12, RNA in situ)
- nemy: (embryonic stage 12, RNA in situ); (embryonic stage 11, RNA in situ)
- net: (embryonic stage 11, RNA in situ); (embryonic stage 12, RNA in situ)
- NHP2: (embryonic stage 11, RNA in situ); (embryonic stage 12, RNA in situ)
- Nle: (embryonic stage 12, RNA in situ); (embryonic stage 11, RNA in situ)
- Nmd3: (embryonic stage 11, RNA in situ); (embryonic stage 12, RNA in situ)
- Noa36: (embryonic stage 10, RNA in situ) PMID:21698206; (embryonic stage 13, RNA in situ) PMID:21698206; 5 more
- Noc2: (embryonic stage 11, RNA in situ); (embryonic stage 12, RNA in situ)
- Noc3: (embryonic stage 12, RNA in situ); (embryonic stage 11, RNA in situ)
- Non3: (embryonic stage 12, RNA in situ); (embryonic stage 11, RNA in situ)
- Nop10: (embryonic stage 11, RNA in situ); (embryonic stage 12, RNA in situ)
- nop5: (embryonic stage 12, RNA in situ); (embryonic stage 11, RNA in situ)
- Nopp140: (embryonic stage 11, RNA in situ); (embryonic stage 12, RNA in situ)
- Ns2: (embryonic stage 11, RNA in situ); (embryonic stage 12, RNA in situ); 2 more
- Ns3: (embryonic stage 12, RNA in situ); (embryonic stage 11, RNA in situ)
- nst: (embryonic stage 11, RNA in situ); (embryonic stage 12, RNA in situ)
- Nsun5 (Nop2/Sun-like domain containing protein 5): (embryonic stage 12, RNA in situ); (embryonic stage 11, RNA in situ)
- NTPase: (embryonic stage 11, RNA in situ); (embryonic stage 12, RNA in situ)
- NUCB1: (embryonic stage 15, immunohistochemistry) PMID:10446275; (embryonic stage 17, immunohistochemistry) PMID:10446275; 16 more
- nuf: (embryonic stage 11, RNA in situ); (embryonic stage 12, RNA in situ)
- nyo: (embryonic stage 12, RNA in situ); (embryonic stage 10, RNA in situ) PMID:21698206; 5 more
- Osbp (Oxysterol binding protein): (embryonic stage 11, RNA in situ); (embryonic stage 12, RNA in situ)
- osp: (embryonic stage 12, RNA in situ); (embryonic stage 11, RNA in situ)
- Ost48 (Oligosaccharyltransferase 48kD subunit): (embryonic stage 11, RNA in situ); (embryonic stage 12, RNA in situ)
- p115: (embryonic stage 12, RNA in situ); (embryonic stage 11, RNA in situ)
- p24-1: (embryonic stage 12, RNA in situ) PMID:21041443; (embryonic stage 12, RNA in situ); 6 more
- P58IPK: (embryonic stage 12, RNA in situ); (embryonic stage 11, RNA in situ)
- Paics: (embryonic stage 11, RNA in situ); (embryonic stage 12, RNA in situ)
- Pal1: (embryonic stage 11, RNA in situ); (embryonic stage 12, RNA in situ)
- Papss: (embryonic stage 12, RNA in situ); (embryonic stage 11, RNA in situ)
- Pbgs (Porphobilinogen synthase): (embryonic stage 11, RNA in situ); (embryonic stage 12, RNA in situ)
- Pcyt1: (embryonic stage 14, RNA in situ) PMID:21041443; (embryonic stage 11, RNA in situ); 5 more
- Pde11: (embryonic stage 12, RNA in situ); (embryonic stage 11, RNA in situ)
- Pde8: (embryonic stage 11, RNA in situ); (embryonic stage 12, RNA in situ)
- peng: (embryonic stage 11, RNA in situ); (embryonic stage 12, RNA in situ)
- Pepck1: (embryonic stage 12, RNA in situ); (embryonic stage 12, RNA in situ) PMID:21698206; 5 more
- Pgant1: (embryonic stage 14, RNA in situ) PMID:16251381; (embryonic stage 15, RNA in situ) PMID:16251381; 4 more
- Pgant35A: (embryonic stage 14, RNA in situ) PMID:16251381; (embryonic stage 12, RNA in situ) PMID:16251381; 2 more
- Pgant5: (embryonic stage 15, RNA in situ) PMID:16251381; (embryonic stage 14, RNA in situ) PMID:16251381; 2 more
- Pgant6 (Polypeptide N-Acetylgalactosaminyltransferase 6): (embryonic stage 15, RNA in situ) PMID:16251381; (embryonic stage 14, RNA in situ) PMID:16251381; 2 more
- Pgant7: (embryonic stage 14, RNA in situ) PMID:16251381; (embryonic stage 13, RNA in situ) PMID:16251381; 2 more
- Pgant9: (embryonic stage 13, RNA in situ) PMID:16251381; (embryonic stage 14, RNA in situ) PMID:16251381; 2 more
- PH4alphaSG1: (embryonic stage 12, RNA in situ); (embryonic stage 11, RNA in situ); 5 more
- PH4alphaSG2: (embryonic stage 11, RNA in situ); (embryonic stage 12, RNA in situ)
- pip: (embryonic stage 10, RNA in situ); (embryonic stage 9, RNA in situ); 2 more
- pit: (embryonic stage 11, RNA in situ); (embryonic stage 12, RNA in situ)
- Polr1B: (embryonic stage 11, RNA in situ); (embryonic stage 12, RNA in situ)
- Polr1E: (embryonic stage 12, RNA in situ); (embryonic stage 11, RNA in situ)
- Prat: (embryonic stage 11, RNA in situ); (embryonic stage 12, RNA in situ)
- Prx4: (embryonic stage 12, RNA in situ); (embryonic stage 11, RNA in situ)
- ps (pasilla): (embryonic stage 11, RNA in situ); (embryonic stage 12, RNA in situ)
- pths: (embryonic stage 12, RNA in situ); (embryonic stage 11, RNA in situ)
- Pura: (embryonic stage 12, RNA in situ); (embryonic stage 11, RNA in situ)
- Pvf1: (embryonic stage 12, RNA in situ); (embryonic stage 11, RNA in situ)
- qsm: (embryonic stage 12, RNA in situ); (embryonic stage 11, RNA in situ)
- Qsox1: (embryonic stage 11, RNA in situ); (embryonic stage 12, RNA in situ)
- qtc: (embryonic stage 11, RNA in situ); (embryonic stage 12, RNA in situ)
- r-l: (embryonic stage 11, RNA in situ); (embryonic stage 12, RNA in situ)
- Rab6: (embryonic stage 11, RNA in situ); (embryonic stage 12, RNA in situ)
- RagC-D: (embryonic stage 11, RNA in situ); (embryonic stage 12, RNA in situ)
- Rif1: (embryonic stage 11, RNA in situ); (embryonic stage 12, RNA in situ)
- Rint1: (embryonic stage 12, RNA in situ); (embryonic stage 11, RNA in situ); 2 more
- roq: (embryonic stage 12, RNA in situ); (embryonic stage 11, RNA in situ)
- Rrp45: (embryonic stage 11, RNA in situ); (embryonic stage 12, RNA in situ)
- Rrp5: (embryonic stage 12, RNA in situ); (embryonic stage 11, RNA in situ)
- Rs1: (embryonic stage 11, RNA in situ); (embryonic stage 12, RNA in situ)
- Rsod: (embryonic stage 11, RNA in situ); (embryonic stage 12, RNA in situ)
- Sac1: (embryonic stage 12, RNA in situ); (embryonic stage 11, RNA in situ)
- sage: (embryonic stage 10, RNA in situ) PMID:21698206; (embryonic stage 11, RNA in situ); 5 more
- sano: (embryonic stage 11, RNA in situ); (embryonic stage 12, RNA in situ)
- Sar1 (Secretion-associated Ras-related 1): (embryonic stage 12, RNA in situ); (embryonic stage 11, RNA in situ)
- sau: (embryonic stage 12, RNA in situ); (embryonic stage 11, RNA in situ)
- scat: (embryonic stage 11, RNA in situ); (embryonic stage 12, RNA in situ)
- Scr: (embryonic stage 10, RNA in situ); (embryonic stage 9, RNA in situ)
- scrib: (embryonic stage 11, RNA in situ); (embryonic stage 12, RNA in situ)
- Sec13: (embryonic stage 11, RNA in situ) PMID:15901661
- Sec22: (embryonic stage 12, RNA in situ); (embryonic stage 11, RNA in situ)
- Sec23: (embryonic stage 11, RNA in situ); (embryonic stage 12, RNA in situ)
- Sec24CD: (embryonic stage 12, RNA in situ); (embryonic stage 11, RNA in situ)
- Sec6: (embryonic stage 11, RNA in situ); (embryonic stage 12, RNA in situ)
- Sec61alpha (Sec61 alpha subunit): (embryonic stage 11, RNA in situ); (embryonic stage 12, RNA in situ)
- Sec61beta: (embryonic stage 14, RNA in situ) PMID:21041443; (embryonic stage 12, RNA in situ) PMID:21041443; 6 more
- Sec63: (embryonic stage 11, RNA in situ); (embryonic stage 12, RNA in situ)
- sel: (embryonic stage 11, RNA in situ); (embryonic stage 12, RNA in situ)
- Sema5c (Semaphorin 5c): (embryonic stage 11, RNA in situ); (embryonic stage 12, RNA in situ)
- sens: (embryonic stage 12, RNA in situ); (embryonic stage 11, RNA in situ)
- SERCA: (embryonic stage 11, RNA in situ); (embryonic stage 12, RNA in situ)
- Sf3b3: (embryonic stage 11, RNA in situ); (embryonic stage 12, RNA in situ)
- shg: (embryonic stage 11, RNA in situ); (embryonic stage 9, RNA in situ); 2 more
- sick: (embryonic stage 12, RNA in situ); (embryonic stage 11, RNA in situ)
- sip3: (embryonic stage 12, RNA in situ); (embryonic stage 11, RNA in situ)
- Slh (SLY-1 homologous): (embryonic stage 11, RNA in situ); (embryonic stage 12, RNA in situ)
- SLIRP1: (embryonic stage 11, RNA in situ); (embryonic stage 12, RNA in situ)
- slv: (embryonic stage 12, RNA in situ) PMID:9739134; (embryonic stage 12, RNA in situ); 8 more
- Sodh1 (Sorbitol dehydrogenase 1): (embryonic stage 12, RNA in situ); (embryonic stage 11, RNA in situ)
- Spase12: (embryonic stage 12, RNA in situ); (embryonic stage 11, RNA in situ)
- Spase22-23: (embryonic stage 11, RNA in situ); (embryonic stage 12, RNA in situ)
- Spase25: (embryonic stage 11, RNA in situ) PMID:21041443; (embryonic stage 11, RNA in situ); 5 more
- Spp: (embryonic stage 14, RNA in situ) PMID:15716490; (embryonic stage 11, RNA in situ) PMID:15716490; 3 more
- srl: (embryonic stage 12, RNA in situ); (embryonic stage 11, RNA in situ)
- Srp19: (embryonic stage 11, RNA in situ); (embryonic stage 12, RNA in situ)
- Srp54k: (embryonic stage 11, RNA in situ) PMID:15901661
- Srp68: (embryonic stage 12, RNA in situ); (embryonic stage 11, RNA in situ)
- Srp9: (embryonic stage 12, RNA in situ); (embryonic stage 11, RNA in situ)
- SrpRalpha: (embryonic stage 11, RNA in situ) PMID:15901661; (embryonic stage 11, RNA in situ) PMID:21041443; 6 more
- Stt3B: (embryonic stage 12, RNA in situ); (embryonic stage 11, RNA in situ)
- sturkopf: (embryonic stage 11, RNA in situ); (embryonic stage 12, RNA in situ)
- su(Hw): (embryonic stage 12, RNA in situ); (embryonic stage 11, RNA in situ)
- Surf4: (embryonic stage 11, RNA in situ); (embryonic stage 12, RNA in situ)
- Syx18: (embryonic stage 11, RNA in situ); (embryonic stage 12, RNA in situ)
- Tapdelta: (embryonic stage 12, RNA in situ); (embryonic stage 11, RNA in situ); 1 more
- TBC1D23: (embryonic stage 11, RNA in situ); (embryonic stage 12, RNA in situ)
- TfIIFalpha: (embryonic stage 11, RNA in situ); (embryonic stage 12, RNA in situ)
- ThrRS: (embryonic stage 11, RNA in situ); (embryonic stage 12, RNA in situ)
- Tif-IA: (embryonic stage 11, RNA in situ); (embryonic stage 12, RNA in situ)
- TM9SF2: (embryonic stage 12, RNA in situ); (embryonic stage 11, RNA in situ)
- toe: (embryonic stage 12, RNA in situ); (embryonic stage 11, RNA in situ)
- Tom20: (embryonic stage 12, RNA in situ); (embryonic stage 11, RNA in situ)
- TppII: (embryonic stage 11, RNA in situ); (embryonic stage 12, RNA in situ)
- TRAM: (embryonic stage 11, RNA in situ); (embryonic stage 12, RNA in situ)
- Tre1: (embryonic stage 12, RNA in situ); (embryonic stage 11, RNA in situ)
- trh: (embryonic stage 11, RNA in situ); (embryonic stage 12, RNA in situ); 7 more
- Trp1: (embryonic stage 11, RNA in situ) PMID:15901661
- Tsf2: (embryonic stage 12, RNA in situ); (embryonic stage 11, RNA in situ)
- Tsp96F: (embryonic stage 12, RNA in situ); (embryonic stage 11, RNA in situ)
- Ttd14: (embryonic stage 12, RNA in situ); (embryonic stage 11, RNA in situ)
- ttk: (embryonic stage 11, RNA in situ); (embryonic stage 12, RNA in situ)
- twr: (embryonic stage 11, RNA in situ); (embryonic stage 12, RNA in situ)
- U3-55K: (embryonic stage 12, RNA in situ); (embryonic stage 11, RNA in situ)
- Uba5: (embryonic stage 12, RNA in situ); (embryonic stage 11, RNA in situ)
- Uck: (embryonic stage 12, RNA in situ); (embryonic stage 11, RNA in situ)
- Ufc1: (embryonic stage 11, RNA in situ); (embryonic stage 12, RNA in situ)
- Ufl1: (embryonic stage 11, RNA in situ); (embryonic stage 12, RNA in situ)
- Unc-115a: (embryonic stage 10, RNA in situ); (embryonic stage 11, RNA in situ); 2 more
- Unc-115b: (embryonic stage 11, RNA in situ); (embryonic stage 12, RNA in situ)
- und: (embryonic stage 12, RNA in situ); (embryonic stage 11, RNA in situ)
- Usp12-46: (embryonic stage 11, RNA in situ); (embryonic stage 12, RNA in situ)
- veli: (embryonic stage 11, immunohistochemistry) PMID:18177979
- Vha36-1 (Vacuolar H[+] ATPase 36kD subunit 1): (embryonic stage 12, RNA in situ); (embryonic stage 11, RNA in situ)
- wbl: (embryonic stage 12, RNA in situ); (embryonic stage 11, RNA in situ)
- wrm1: (embryonic stage 11, RNA in situ); (embryonic stage 12, RNA in situ)
- wrm2 (wurmchen 2): (embryonic stage 12, RNA in situ); (embryonic stage 11, RNA in situ)
- Xbp1: (embryonic stage 12, RNA in situ); (embryonic stage 11, RNA in situ)
- yuri: (embryonic stage 11, RNA in situ); (embryonic stage 12, RNA in situ)
- zetaCOP: (embryonic stage 14, RNA in situ) PMID:21041443; (embryonic stage 12, RNA in situ) PMID:21041443; 4 more
